# Hepatitis C Chronic

Organism: Homo sapiens
Source: miEAA, MNDR precursor

microRNAs (141):
- hsa-mir-196a-2
- hsa-mir-516a-2
- hsa-let-7f-1
- hsa-mir-513a-1
- hsa-mir-548a-3
- hsa-mir-135a-2
- hsa-mir-329-1
- hsa-mir-9-3
- hsa-mir-181a-1
- hsa-mir-548a-1
- hsa-mir-1302-8
- hsa-mir-30c-1
- hsa-mir-378d-1
- hsa-mir-103b-2
- hsa-mir-105-1
- hsa-mir-1-2
- hsa-mir-30c-2
- hsa-mir-133a-2
- hsa-mir-105-2
- hsa-mir-516a-1
- hsa-mir-376a-1
- hsa-mir-7-3
- hsa-mir-329-2
- hsa-mir-133a-1
- hsa-mir-29b-1
- hsa-mir-550a-2
- hsa-mir-320b-1
- hsa-mir-124-1
- hsa-mir-941-4
- hsa-mir-1302-2
- hsa-mir-1285-2
- hsa-mir-103a-1
- hsa-mir-128-2
- hsa-mir-101-1
- hsa-mir-518a-1
- hsa-mir-664a
- hsa-mir-378d-2
- hsa-mir-124-3
- hsa-mir-514a-3
- hsa-mir-1-1
- hsa-mir-371a
- hsa-mir-1302-4
- hsa-mir-521-2
- hsa-mir-509-3
- hsa-mir-526a-2
- hsa-mir-92a-1
- hsa-mir-9-1
- hsa-mir-1302-3
- hsa-mir-320d-2
- hsa-mir-518a-2
- hsa-mir-320b-2
- hsa-mir-26a-2
- hsa-mir-101-2
- hsa-mir-450a-2
- hsa-mir-203a
- hsa-mir-320c-2
- hsa-mir-26a-1
- hsa-mir-103a-2
- hsa-mir-550a-3
- hsa-mir-548d-1
- hsa-mir-29b-2
- hsa-mir-376a-2
- hsa-mir-124-2
- hsa-mir-516b-1
- hsa-mir-512-2
- hsa-mir-513a-2
- hsa-mir-1285-1
- hsa-mir-521-1
- hsa-mir-135a-1
- hsa-mir-663a
- hsa-mir-515-2
- hsa-mir-16-2
- hsa-mir-1302-5
- hsa-mir-3179-3
- hsa-mir-19b-2
- hsa-mir-138-1
- hsa-mir-7-1
- hsa-mir-181a-2
- hsa-mir-514a-2
- hsa-mir-3179-1
- hsa-mir-24-2
- hsa-mir-512-1
- hsa-mir-1233-2
- hsa-mir-218-1
- hsa-mir-103b-1
- hsa-mir-199a-1
- hsa-mir-509-2
- hsa-mir-550b-2
- hsa-mir-320c-1
- hsa-mir-153-1
- hsa-mir-509-1
- hsa-mir-450a-1
- hsa-mir-194-2
- hsa-mir-548d-2
- hsa-mir-3179-2
- hsa-mir-199a-2
- hsa-mir-550b-1
- hsa-mir-24-1
- hsa-mir-153-2
- hsa-mir-181b-1
- hsa-mir-3130-2
- hsa-mir-451a
- hsa-mir-7-2
- hsa-mir-941-1
- hsa-mir-196a-1
- hsa-mir-138-2
- hsa-mir-9-2
- hsa-mir-515-1
- hsa-mir-19b-1
- hsa-mir-3130-1
- hsa-mir-1302-1
- hsa-mir-1972-1
- hsa-mir-218-2
- hsa-mir-1302-7
- hsa-mir-320d-1
- hsa-mir-941-3
- hsa-mir-519a-1
- hsa-mir-486-1
- hsa-mir-129-1
- hsa-mir-1184-1
- hsa-mir-550a-1
- hsa-mir-128-1
- hsa-let-7a-1
- hsa-mir-1302-6
- hsa-mir-548a-2
- hsa-mir-125b-1
- hsa-mir-16-1
- hsa-mir-514a-1
- hsa-mir-519a-2
- hsa-mir-1233-1
- hsa-mir-526a-1
- hsa-let-7a-2
- hsa-mir-92a-2
- hsa-mir-151a
- hsa-mir-181b-2
- hsa-mir-125b-2
- hsa-let-7f-2
- hsa-mir-516b-2
- hsa-let-7a-3
- hsa-mir-129-2
- hsa-mir-194-1
